Set: h2a
Organism: Homo sapiens
Source: Harmonizome dataset GeneRIF Biological Term Annotations
Set type: biological term
Association: gene-biological term associations from literature-supported statements describing functions of genes
Measurement: association by literature curation

Genes (44):
- BCL6 (BCL6 transcription repressor)
- RNF168 (ring finger protein 168)
- ATXN7L3 (ataxin 7 like 3)
- RAD9A (RAD9 checkpoint clamp component A)
- CUL4A (cullin 4A)
- H2AC12 (H2A clustered histone 12)
- DDB1 (damage specific DNA binding protein 1)
- USP16 (ubiquitin specific peptidase 16)
- H2AJ (H2A.J histone)
- TRIM37 (tripartite motif containing 37)
- PCGF2 (polycomb group ring finger 2)
- BUB1 (BUB1 mitotic checkpoint serine/threonine kinase)
- WDR77 (WD repeat domain 77)
- TOPORS (TOP1 binding arginine/serine rich protein, E3 ubiquitin ligase)
- SOS1 (SOS Ras/Rac guanine nucleotide exchange factor 1)
- SRCAP (Snf2 related CREBBP activator protein)
- SUZ12 (SUZ12 polycomb repressive complex 2 subunit)
- H2AC20 (H2A clustered histone 20)
- RNF2 (ring finger protein 2)
- USP3 (ubiquitin specific peptidase 3)
- H2BC21 (H2B clustered histone 21)
- RNASEH2A (ribonuclease H2 subunit A)
- H4C14 (H4 clustered histone 14)
- EXO1 (exonuclease 1)
- PRMT5 (protein arginine methyltransferase 5)
- H2AC21 (H2A clustered histone 21)
- RAD18 (RAD18 E3 ubiquitin protein ligase)
- SGO1 (shugoshin 1)
- HERC2 (HECT and RLD domain containing E3 ubiquitin protein ligase 2)
- NMRAL1 (NmrA like redox sensor 1)
- H2AC18 (H2A clustered histone 18)
- AGTR1 (angiotensin II receptor type 1)
- H2AX (H2A.X variant histone)
- USP22 (ubiquitin specific peptidase 22)
- MYSM1 (Myb like, SWIRM and MPN domains 1)
- BCOR (BCL6 corepressor)
- DDB2 (damage specific DNA binding protein 2)
- RNF8 (ring finger protein 8)
- PRDM1 (PR/SET domain 1)
- MACROH2A1 (macroH2A.1 histone)
- H2BC11 (H2B clustered histone 11)
- BMI1 (BMI1 proto-oncogene, polycomb ring finger)
- MDC1 (mediator of DNA damage checkpoint 1)
- DZIP3 (DAZ interacting zinc finger protein 3)
